Organism: Homo sapiens
Source: HumanCyc, ConsensusPathDB

Genes (13):
- CTPS1 (CTP synthase 1)
- CTPS2 (CTP synthase 2)
- NME1-NME2 (NME1-NME2 readthrough)
- NME2 (NME/NM23 nucleoside diphosphate kinase 2)
- NME4 (NME/NM23 nucleoside diphosphate kinase 4)
- NME3 (NME/NM23 nucleoside diphosphate kinase 3)
- NME5 (NME/NM23 family member 5)
- NME7 (NME/NM23 family member 7)
- NME1 (NME/NM23 nucleoside diphosphate kinase 1)
- NME6 (NME/NM23 nucleoside diphosphate kinase 6)
- CMPK2 (cytidine/uridine monophosphate kinase 2)
- NME2P1 (NME2 pseudogene 1)
- CMPK1 (cytidine/uridine monophosphate kinase 1)

Pathway: UTP and CTP de novo biosynthesis
